Organism: Homo sapiens
Source: ChEA3, Enrichr query co-occurrence library
Content: the 300 genes that most often appear with the factor in gene lists submitted for enrichment analysis

Co-occurring genes (298):
CACNA1A, LHFPL3, SLC6A2, DLEC1, PXDN, DPP6, ZSCAN18, PTPRN2, PCDHGA5, ZNF135, RBFOX1, GALNTL6, CSMD1, TRPM2, SDK1, PRDM16, CACNA1B, CHD6, FGFR1, RYR2, FMN2, MEIS2, ZNF835, VIPR2, DLK1,
CUX2, NCOA3, LPAR1, SHISA6, TRIM58, AKAP12, EFNA2, NEFM, GDF15, GRIK3, HOOK2, KLF4, TMEM132D, TFAP2A, ADRA2C, CPLX1, AURKB, NRXN2, IGSF21, ZNF454, SERPINB8, CELF2, CPA4, GRM7, IGLON5,
EEF1A2, PTPRT, TBX15, IRX1, ZNF528, CFAP46, ADGRA1, SOCS2, CELSR1, CELF4, SORCS3, BDNF, CHST8, COLEC11, HIVEP3, ANK1, KIF26B, OLFM1, PRKAR1B, CXCL10, NPTX2, SHANK2, CYP1B1, TMEM132C, BHLHE40,
CTNND2, JPH3, FOXF2, MYO3A, DTX1, TENM4, SALL1, NTM, ASIC2, ZFPM2, PCDH10, CBLN1, ZIC4, ADARB2, PCDHA12, FBLN7, MRTFA, CPAMD8, TCERG1L, PCDHA10, HHAT, CDH4, CDH8, CADPS, CBFA2T3,
EPHA10, GATA4, NEURL1, DHX15, LMX1B, ADGRB1, TBX1, SLC6A17, GAS7, SOX11, EGR1, DLGAP2, SRCIN1, OSER1, PCDHB5, CNTNAP5, CDH19, CNTNAP2, NXPH1, CADPS2, SLC35F3, IRX3, DNAH9, CA10, SPEG,
SOX17, WT1, GABRG3, NRXN1, AGAP1, OPCML, CPLX2, PCDH8, GFRA1, RBFOX3, MLF2, NDRG4, TTBK1, PLPPR3, PTPRN, LRP1B, GPR158, SLC12A5, DPYSL2, SHISA9, PCDHGB4, DDR2, PCLO, GABRB3, FAM181B,
ANAPC2, ZFR2, BCL11B, NRN1, ALK, ZNF667, DAB1, BRSK2, SMPD3, SGK1, MGAT5B, NRXN3, SLC9A3, HPSE2, ZNF418, CYP26B1, HS3ST2, UNC5D, HYAL1, DIRAS1, ASCL1, NTN1, LGALSL, ARFGEF3, PHACTR3,
EPHA2, HOXD9, FZD9, TAC1, CDH13, PCSK1N, ANKS1B, ADRA1D, CALN1, CTNNA2, RYR1, IGF2, NRG1, DIO3, RBM24, GRHL2, FBXL16, PCDHA6, SLC43A2, ELAVL2, AJAP1, PCDH7, ADAP1, SLC7A5, SH3RF3,
ZNF154, CACNA1E, KCNH1, PAX7, PDE1C, MEST, SYT3, MEIS3P1, ZIC1, COL23A1, SNTG2, KCNMA1, PCDHGA11, DPP10, COL9A3, NAV2, ACAN, ADCY1, ABR, FZD2, FLRT2, EGR3, EPPK1, ADCYAP1, PCDHGA3,
CDKN2A, NELL1, PEG3, SLC8A2, LRRC4B, KNDC1, COL4A2, CRISPLD2, ABTB3, EGFR, TWIST1, PCDHGA6, PCDHGA7, IRS1, FREM2, KCNA1, FOXI2, NPAS3, FOXG1, PHACTR1, ATP8A2, ADCY5, CACNA1H, PCDHB15, TP73,
DLX1, SHISA7, KIRREL2, SHANK1, RNASE12, RGS6, TRPS1, MAPK15, XKR4, LMX1A, SORCS2, TBX5, CACNA1C, KCNC3, NR2F2, DDX25, ALDH1A2, CELF5, CACNA2D3, TUBB4A, ST8SIA3, CSMD2, ZNF578, INPP5A, CASZ1,
KCNA6, MYH7B, TTYH1, KCNC1, FAT3, ROBO3, SLITRK2, TMEM132E, HOXB2, SOX9, MSX2, IRX2, NRG3, HOXC13, CDH2, PCDHGB5, ZNF423, ZNF229, PTP4A3, GPRIN1, PAX6, SOX2, IQSEC3

Transcription factor: ZSCAN1 (zinc finger and SCAN domain containing 1)
